Fungal Cell membrane (Fung CM)
Therapeutic Target Database, successful target



Drugs by highest clinical status
Approved: Natamycin (binder); Haloprogin (binder)
